Organism: Homo sapiens
Source: Enrichr library Rummagene transcription factors
Set type: gene sets mined from supplementary tables of open-access papers
Resource: https://rummagene.com/

Genes (12):
DNASE1L1, DUSP28, EVA1B, GPR4, NFKBIL1, POLR1H, SMIM13, STX1A, TRNP1, ZNF267, ZNF836, ZNF841

Gene list: PMC10331420-NIHMS1908116-supplement-supplemental Figures Files included.pdf-11-ZNF263 ZNF263
Study: PMC10331420
